# nuclear telomere cap complex

Organism: Homo sapiens
Source: Harmonizome dataset GO Cellular Component Annotations 2015
Set type: cellular component

A complex of DNA and protein located at the end of a linear chromosome in the nucleus that protects and stabilizes a linear chromosome. (Gene Ontology, GO_0000783)

Genes (12):
ACD, CTC1, POT1, STN1, TEN1, TERF1, TERF2, TERF2IP, TERT, TINF2, XRCC5, XRCC6

Link: http://amigo.geneontology.org/amigo/term/GO:0000783
